# polymyalgia rheumatica

Organism: Caenorhabditis elegans
Source: Alliance of Genome Resources disease annotations
Evidence codes: IEA electronic annotation

A collagen disease that is characterized by pain, stiffness, and tenderness of the proximal muscle groups including the shoulder, pelvic girdle and the neck.

Associated genes (2):
- zmp-6 (Peptidase metallopeptidase domain-containing protein): marker via orthology, IEA based on MMP3 (Hsa)
- zmp-5 (Peptidase metallopeptidase domain-containing protein): marker via orthology, IEA based on MMP3 (Hsa)

Identifier: DOID:853
Synonyms: Forestier Certonciny Syndrome; Peri-Extra-Articular Rheumatism; Rhizomelic Pseudopolyarthritides; Rhizomelic Pseudopolyarthritis
Parent terms: is a rheumatic disease; is a myopathy; is a primary immunodeficiency disease; is a collagen disease
